# resistance to chemicals: increased (cadmium(2+))

Organism: Saccharomyces cerevisiae S288C
Source: Saccharomyces Genome Database phenotype annotations

Genes whose perturbation gives this phenotype (136):
- ACB1 (long-chain fatty acid transporter ACB1): null, homozygous diploid, competitive growth, cadmium dichloride (606.1μM), resistant relative to wt with a log2FoldChange >1 at the IC80 (concentration causing 80% inhibition) PMID:36791950
- ACE2 (DNA-binding transcription factor ACE2): null, homozygous diploid, competitive growth, cadmium dichloride (67.34μM), resistant relative to wt with a log2FoldChange >1 PMID:36791950
- ADE4 (amidophosphoribosyltransferase): null, homozygous diploid, competitive growth, cadmium dichloride (606.1μM), resistant relative to wt with a log2FoldChange >1 at the IC80 (concentration causing 80% inhibition) PMID:36791950
- ARP6 (Arp6p): null, homozygous diploid, competitive growth, cadmium dichloride (202.03μM), resistant relative to wt with a log2FoldChange >1 PMID:36791950
- ARP8 (Arp8p): null, homozygous diploid, competitive growth, cadmium dichloride (67.34μM), resistant relative to wt with a log2FoldChange >1 PMID:36791950
- ARX1 (putative hydrolase): null, homozygous diploid, competitive growth, cadmium dichloride (22.45μM), resistant relative to wt with a log2FoldChange >1 PMID:36791950
- BIK1 (Bik1p): null, homozygous diploid, competitive growth, cadmium dichloride (606.1μM), resistant relative to wt with a log2FoldChange >1 at the IC80 (concentration causing 80% inhibition) PMID:36791950
- BUD31 (U2 snRNP complex subunit BUD31): null, homozygous diploid, competitive growth, cadmium dichloride (606.1μM), resistant relative to wt with a log2FoldChange >1 at the IC80 (concentration causing 80% inhibition) PMID:36791950
- CAD1 (Cad1p): overexpression, classical genetics PMID:8226890
- CBS1 (Cbs1p): null, homozygous diploid, competitive growth, cadmium dichloride (67.34μM), resistant relative to wt with a log2FoldChange >1 PMID:36791950
- CDC10 (septin CDC10): null, homozygous diploid, competitive growth, cadmium dichloride (606.1μM), resistant relative to wt with a log2FoldChange >1 at the IC80 (concentration causing 80% inhibition) PMID:36791950
- CDC50 (aminophospholipid translocase regulatory protein CDC50): null, homozygous diploid, competitive growth, cadmium dichloride (606.1μM), resistant relative to wt with a log2FoldChange >1 at the IC80 (concentration causing 80% inhibition) PMID:36791950
- CGI121 (Cgi121p): null, homozygous diploid, competitive growth, cadmium dichloride (67.34μM), resistant relative to wt with a log2FoldChange >1 PMID:36791950
- COG6 (Golgi transport complex subunit COG6): null, homozygous diploid, competitive growth, cadmium dichloride (606.1μM), resistant relative to wt with a log2FoldChange >1 at the IC80 (concentration causing 80% inhibition) PMID:36791950
- COG7 (Golgi transport complex subunit COG7): null, homozygous diploid, competitive growth, cadmium dichloride (202.03μM), resistant relative to wt with a log2FoldChange >1 PMID:36791950
- CUP1-1 (metallothionein CUP1-1): overexpression, classical genetics PMID:3536930
- CUP1-2 (metallothionein CUP1-2): overexpression, classical genetics PMID:3536930
- DAT1 (Dat1p): null, homozygous diploid, competitive growth, cadmium dichloride (606.1μM), resistant relative to wt with a log2FoldChange >1 at the IC80 (concentration causing 80% inhibition) PMID:36791950
- DFG5 (putative mannan endo-1,6-alpha-mannosidase): null, homozygous diploid, competitive growth, cadmium dichloride (202.03μM), resistant relative to wt with a log2FoldChange >1 PMID:36791950
- DPH5 (diphthine synthase): null, homozygous diploid, competitive growth, cadmium dichloride (22.45μM), resistant relative to wt with a log2FoldChange >1 PMID:36791950
- DUF1 (Duf1p): null, homozygous diploid, competitive growth, cadmium dichloride (202.03μM), resistant relative to wt with a log2FoldChange >1 PMID:36791950
- EAF7 (Eaf7p): null, homozygous diploid, competitive growth, cadmium dichloride (606.1μM), resistant relative to wt with a log2FoldChange >1 at the IC80 (concentration causing 80% inhibition) PMID:36791950
- ELM1 (serine/threonine protein kinase ELM1): null, homozygous diploid, competitive growth, cadmium dichloride (606.1μM), resistant relative to wt with a log2FoldChange >1 at the IC80 (concentration causing 80% inhibition) PMID:36791950
- ERG2 (C-8 sterol isomerase ERG2): null, homozygous diploid, competitive growth, cadmium dichloride (606.1μM), resistant relative to wt with a log2FoldChange >1 at the IC80 (concentration causing 80% inhibition) PMID:36791950
- ESC1 (Esc1p): null, homozygous diploid, competitive growth, cadmium dichloride (606.1μM), resistant relative to wt with a log2FoldChange >1 at the IC80 (concentration causing 80% inhibition) PMID:36791950
- EST1 (Est1p): null, homozygous diploid, competitive growth, cadmium dichloride (202.03μM), resistant relative to wt with a log2FoldChange >1 PMID:36791950
- FYV7 (Fyv7p): null, homozygous diploid, competitive growth, cadmium dichloride (606.1μM), resistant relative to wt with a log2FoldChange >1 at the IC80 (concentration causing 80% inhibition) PMID:36791950
- GCN2 (serine/threonine-protein kinase GCN2): null, homozygous diploid, competitive growth, cadmium dichloride (606.1μM), resistant relative to wt with a log2FoldChange >1 at the IC80 (concentration causing 80% inhibition) PMID:36791950
- GCR2 (Gcr2p): null, homozygous diploid, competitive growth, cadmium dichloride (606.1μM), resistant relative to wt with a log2FoldChange >1 at the IC80 (concentration causing 80% inhibition) PMID:36791950
- GGC1 (Ggc1p): null, homozygous diploid, competitive growth, cadmium dichloride (606.1μM), resistant relative to wt with a log2FoldChange >1 at the IC80 (concentration causing 80% inhibition) PMID:36791950
- GID11 (Gid11p): null, homozygous diploid, competitive growth, cadmium dichloride (67.34μM), resistant relative to wt with a log2FoldChange >1 PMID:36791950
- GPA2 (guanine nucleotide-binding protein subunit alpha): null, homozygous diploid, competitive growth, cadmium dichloride (606.1μM), resistant relative to wt with a log2FoldChange >1 at the IC80 (concentration causing 80% inhibition) PMID:36791950
- GPM2 (phosphoglycerate mutase family protein GPM2): null, homozygous diploid, competitive growth, cadmium dichloride (67.34μM), resistant relative to wt with a log2FoldChange >1 PMID:36791950
- HHF1 (histone H4): null, homozygous diploid, competitive growth, cadmium dichloride (606.1μM), resistant relative to wt with a log2FoldChange >1 at the IC80 (concentration causing 80% inhibition) PMID:36791950
- HIT1 (Hit1p): null, homozygous diploid, competitive growth, cadmium dichloride (606.1μM), resistant relative to wt with a log2FoldChange >1 at the IC80 (concentration causing 80% inhibition) PMID:36791950
- HTD2 (hydroxyacyl-thioester dehydratase HTD2): null, homozygous diploid, competitive growth, cadmium dichloride (22.45μM), resistant relative to wt with a log2FoldChange >1 PMID:36791950
- IES2 (Ies2p): null, homozygous diploid, competitive growth, cadmium dichloride (606.1μM), resistant relative to wt with a log2FoldChange >1 at the IC80 (concentration causing 80% inhibition) PMID:36791950
- IKI3 (Elongator subunit IKI3): null, homozygous diploid, competitive growth, cadmium dichloride (606.1μM), resistant relative to wt with a log2FoldChange >1 at the IC80 (concentration causing 80% inhibition) PMID:36791950
- IRA2 (Ras GTPase activating protein IRA2): null, homozygous diploid, competitive growth, cadmium dichloride (606.1μM), resistant relative to wt with a log2FoldChange >1 at the IC80 (concentration causing 80% inhibition) PMID:36791950
- IRC13 (Irc13p): null, homozygous diploid, competitive growth, cadmium dichloride (22.45μM), resistant relative to wt with a log2FoldChange >1 PMID:36791950
- ISR1 (putative protein kinase ISR1): null, homozygous diploid, competitive growth, cadmium dichloride (606.1μM), resistant relative to wt with a log2FoldChange >1 at the IC80 (concentration causing 80% inhibition) PMID:36791950
- JID1 (Jid1p): null, homozygous diploid, competitive growth, cadmium dichloride (67.34μM), resistant relative to wt with a log2FoldChange >1 PMID:36791950
- JJJ1 (Jjj1p): null, homozygous diploid, competitive growth, cadmium dichloride (606.1μM), resistant relative to wt with a log2FoldChange >1 at the IC80 (concentration causing 80% inhibition) PMID:36791950
- KAR9 (Kar9p): null, homozygous diploid, competitive growth, cadmium dichloride (202.03μM), resistant relative to wt with a log2FoldChange >1 PMID:36791950
- KCH1 (Kch1p): null, homozygous diploid, competitive growth, cadmium dichloride (202.03μM), resistant relative to wt with a log2FoldChange >1 PMID:36791950
- KTI12 (Kti12p): null, homozygous diploid, competitive growth, cadmium dichloride (606.1μM), resistant relative to wt with a log2FoldChange >1 at the IC80 (concentration causing 80% inhibition) PMID:36791950
- LEA1 (U2 snRNP complex subunit LEA1): null, homozygous diploid, competitive growth, cadmium dichloride (67.34μM), resistant relative to wt with a log2FoldChange >1 PMID:36791950
- LOC1 (Loc1p): null, homozygous diploid, competitive growth, cadmium dichloride (606.1μM), resistant relative to wt with a log2FoldChange >1 at the IC80 (concentration causing 80% inhibition) PMID:36791950
- LTE1 (mitotic regulator LTE1): null, homozygous diploid, competitive growth, cadmium dichloride (606.1μM), resistant relative to wt with a log2FoldChange >1 at the IC80 (concentration causing 80% inhibition) PMID:36791950
- MDM12 (ERMES complex subunit MDM12): null, homozygous diploid, competitive growth, cadmium dichloride (606.1μM), resistant relative to wt with a log2FoldChange >1 at the IC80 (concentration causing 80% inhibition) PMID:36791950
- MDM20 (Mdm20p): null, homozygous diploid, competitive growth, cadmium dichloride (606.1μM), resistant relative to wt with a log2FoldChange >1 at the IC80 (concentration causing 80% inhibition) PMID:36791950
- MED1 (Med1p): null, homozygous diploid, competitive growth, cadmium dichloride (202.03μM), resistant relative to wt with a log2FoldChange >1 PMID:36791950
- MLF3 (Mlf3p): null, homozygous diploid, competitive growth, cadmium dichloride (606.1μM), resistant relative to wt with a log2FoldChange >1 at the IC80 (concentration causing 80% inhibition) PMID:36791950
- MMM1 (ERMES complex subunit MMM1): null, homozygous diploid, competitive growth, cadmium dichloride (67.34μM), resistant relative to wt with a log2FoldChange >1 PMID:36791950
- MNL1 (alpha-1,2-mannosidase MNL1): null, homozygous diploid, competitive growth, cadmium dichloride (606.1μM), resistant relative to wt with a log2FoldChange >1 at the IC80 (concentration causing 80% inhibition) PMID:36791950
- MRC1 (chromatin-modulating protein MRC1): null, homozygous diploid, competitive growth, cadmium dichloride (606.1μM), resistant relative to wt with a log2FoldChange >1 at the IC80 (concentration causing 80% inhibition) PMID:36791950
- MRPL51 (mitochondrial 54S ribosomal protein mL43 MRPL51): null, homozygous diploid, competitive growth, cadmium dichloride (606.1μM), resistant relative to wt with a log2FoldChange >1 at the IC80 (concentration causing 80% inhibition) PMID:36791950
- MRX15 (Mrx15p): null, homozygous diploid, competitive growth, cadmium dichloride (22.45μM), resistant relative to wt with a log2FoldChange >1 PMID:36791950
- MSK1 (lysine--tRNA ligase MSK1): null, homozygous diploid, competitive growth, cadmium dichloride (67.34μM), resistant relative to wt with a log2FoldChange >1 PMID:36791950
- MSR1 (arginine--tRNA ligase MSR1): null, homozygous diploid, competitive growth, cadmium dichloride (67.34μM), resistant relative to wt with a log2FoldChange >1 PMID:36791950
- MTC7 (Mtc7p): null, homozygous diploid, competitive growth, cadmium dichloride (202.03μM), resistant relative to wt with a log2FoldChange >1 PMID:36791950
- NAP1 (histone chaperone NAP1): null, homozygous diploid, competitive growth, cadmium dichloride (606.1μM), resistant relative to wt with a log2FoldChange >1 at the IC80 (concentration causing 80% inhibition) PMID:36791950
- NUP170 (Nup170p): null, homozygous diploid, competitive growth, cadmium dichloride (202.03μM), resistant relative to wt with a log2FoldChange >1 PMID:36791950
- NUP188 (Nup188p): null, homozygous diploid, competitive growth, cadmium dichloride (606.1μM), resistant relative to wt with a log2FoldChange >1 at the IC80 (concentration causing 80% inhibition) PMID:36791950
- OPI11 (Dubious open reading frame; unlikely to encode a functional protein, based on available experimental and comparative sequence data; largely overlaps verified gene RPL43A/YPR043W; deletion confers sensitivity to GSAO): null, homozygous diploid, competitive growth, cadmium dichloride (606.1μM), resistant relative to wt with a log2FoldChange >1 at the IC80 (concentration causing 80% inhibition) PMID:36791950
- OPI6 (Dubious open reading frame; unlikely to encode a functional protein, based on available experimental and comparative sequence data; partially overlaps verified gene PMT1/YDL095W; YDL096C is not essential): null, homozygous diploid, competitive growth, cadmium dichloride (606.1μM), resistant relative to wt with a log2FoldChange >1 at the IC80 (concentration causing 80% inhibition) PMID:36791950
- PET117 (Pet117p): null, homozygous diploid, competitive growth, cadmium dichloride (67.34μM), resistant relative to wt with a log2FoldChange >1 PMID:36791950
- PPH22 (phosphoprotein phosphatase 2A catalytic subunit PPH22): null, homozygous diploid, competitive growth, cadmium dichloride (606.1μM), resistant relative to wt with a log2FoldChange >1 at the IC80 (concentration causing 80% inhibition) PMID:36791950
- QCR7 (ubiquinol--cytochrome-c reductase subunit 7): null, homozygous diploid, competitive growth, cadmium dichloride (67.34μM), resistant relative to wt with a log2FoldChange >1 PMID:36791950
- QDR2 (cation transporter): null, classical genetics PMID:23106982
- RAD18 (E3 ubiquitin-protein ligase RAD18): null, homozygous diploid, competitive growth, cadmium dichloride (202.03μM), resistant relative to wt with a log2FoldChange >1 PMID:36791950
- RML2 (mitochondrial 54S ribosomal protein uL2m RML2): null, homozygous diploid, competitive growth, cadmium dichloride (67.34μM), resistant relative to wt with a log2FoldChange >1 PMID:36791950
- ROM2 (Rho family guanine nucleotide exchange factor ROM2): null, homozygous diploid, competitive growth, cadmium dichloride (606.1μM), resistant relative to wt with a log2FoldChange >1 at the IC80 (concentration causing 80% inhibition) PMID:36791950
- RPL12B (60S ribosomal protein uL11 RPL12B): null, homozygous diploid, competitive growth, cadmium dichloride (202.03μM), resistant relative to wt with a log2FoldChange >1 PMID:36791950
- RPL16B (60S ribosomal protein uL13 RPL16B): null, homozygous diploid, competitive growth, cadmium dichloride (67.34μM), resistant relative to wt with a log2FoldChange >1 PMID:36791950
- RPL1B (60S ribosomal protein uL1 RPL1B): null, homozygous diploid, competitive growth, cadmium dichloride (202.03μM), resistant relative to wt with a log2FoldChange >1 PMID:36791950
- RPL21A (60S ribosomal protein eL21 RPL21A): null, homozygous diploid, competitive growth, cadmium dichloride (67.34μM), resistant relative to wt with a log2FoldChange >1 PMID:36791950
- RPL26B (60S ribosomal protein uL24 RPL26B): null, homozygous diploid, competitive growth, cadmium dichloride (606.1μM), resistant relative to wt with a log2FoldChange >1 at the IC80 (concentration causing 80% inhibition) PMID:36791950
- RPL34B (60S ribosomal protein eL34 RPL34B): null, homozygous diploid, competitive growth, cadmium dichloride (202.03μM), resistant relative to wt with a log2FoldChange >1 PMID:36791950
- RPL4A (60S ribosomal protein uL4 RPL4A): null, homozygous diploid, competitive growth, cadmium dichloride (606.1μM), resistant relative to wt with a log2FoldChange >1 at the IC80 (concentration causing 80% inhibition) PMID:36791950
- RPL9B (60S ribosomal protein uL6 RPL9B): null, homozygous diploid, competitive growth, cadmium dichloride (606.1μM), resistant relative to wt with a log2FoldChange >1 at the IC80 (concentration causing 80% inhibition) PMID:36791950
- RPP1B (ribosomal protein P1 RPP1B): null, homozygous diploid, competitive growth, cadmium dichloride (606.1μM), resistant relative to wt with a log2FoldChange >1 at the IC80 (concentration causing 80% inhibition) PMID:36791950
- RPS10A (40S ribosomal protein eS10 RPS10A): null, homozygous diploid, competitive growth, cadmium dichloride (202.03μM), resistant relative to wt with a log2FoldChange >1 PMID:36791950
- RPS16A (40S ribosomal protein uS9 RPS16A): null, homozygous diploid, competitive growth, cadmium dichloride (606.1μM), resistant relative to wt with a log2FoldChange >1 at the IC80 (concentration causing 80% inhibition) PMID:36791950
- RPS16B (40S ribosomal protein uS9 RPS16B): null, homozygous diploid, competitive growth, cadmium dichloride (22.45μM), resistant relative to wt with a log2FoldChange >1 PMID:36791950
- RPS18A (40S ribosomal protein uS13 RPS18A): null, homozygous diploid, competitive growth, cadmium dichloride (67.34μM), resistant relative to wt with a log2FoldChange >1 PMID:36791950
- RPS18B (40S ribosomal protein uS13 RPS18B): null, homozygous diploid, competitive growth, cadmium dichloride (606.1μM), resistant relative to wt with a log2FoldChange >1 at the IC80 (concentration causing 80% inhibition) PMID:36791950
- RRP8 (25S rRNA (adenine645-N1)-methyltransferase): null, homozygous diploid, competitive growth, cadmium dichloride (67.34μM), resistant relative to wt with a log2FoldChange >1 PMID:36791950
- RSA1 (Rsa1p): null, homozygous diploid, competitive growth, cadmium dichloride (606.1μM), resistant relative to wt with a log2FoldChange >1 at the IC80 (concentration causing 80% inhibition) PMID:36791950
- RTT101 (cullin RTT101): null, homozygous diploid, competitive growth, cadmium dichloride (606.1μM), resistant relative to wt with a log2FoldChange >1 at the IC80 (concentration causing 80% inhibition) PMID:36791950
- SIC1 (cyclin-dependent protein serine/threonine kinase inhibiting protein SIC1): null, homozygous diploid, competitive growth, cadmium dichloride (606.1μM), resistant relative to wt with a log2FoldChange >1 at the IC80 (concentration causing 80% inhibition) PMID:36791950
- SLC1 (1-acylglycerol-3-phosphate O-acyltransferase SLC1): null, homozygous diploid, competitive growth, cadmium dichloride (606.1μM), resistant relative to wt with a log2FoldChange >1 at the IC80 (concentration causing 80% inhibition) PMID:36791950
- SLM6 (Slm6p): null, homozygous diploid, competitive growth, cadmium dichloride (606.1μM), resistant relative to wt with a log2FoldChange >1 at the IC80 (concentration causing 80% inhibition) PMID:36791950
- SMY1 (Smy1p): null, homozygous diploid, competitive growth, cadmium dichloride (606.1μM), resistant relative to wt with a log2FoldChange >1 at the IC80 (concentration causing 80% inhibition) PMID:36791950
- SMY2 (Smy2p): null, homozygous diploid, competitive growth, cadmium dichloride (202.03μM), resistant relative to wt with a log2FoldChange >1 PMID:36791950
- SND3 (Snd3p): null, homozygous diploid, competitive growth, cadmium dichloride (202.03μM), resistant relative to wt with a log2FoldChange >1 PMID:36791950
- SRO7 (Rab GTPase-binding protein SRO7): null, homozygous diploid, competitive growth, cadmium dichloride (67.34μM), resistant relative to wt with a log2FoldChange >1 PMID:36791950
- SSE1 (adenyl-nucleotide exchange factor SSE1): null, homozygous diploid, competitive growth, cadmium dichloride (202.03μM), resistant relative to wt with a log2FoldChange >1 PMID:36791950
- SSF1 (rRNA-binding ribosome biosynthesis protein): null, homozygous diploid, competitive growth, cadmium dichloride (606.1μM), resistant relative to wt with a log2FoldChange >1 at the IC80 (concentration causing 80% inhibition) PMID:36791950
- STM1 (Stm1p): null, homozygous diploid, competitive growth, cadmium dichloride (606.1μM), resistant relative to wt with a log2FoldChange >1 at the IC80 (concentration causing 80% inhibition) PMID:36791950
- TAT2 (aromatic amino acid transmembrane transporter TAT2): null, homozygous diploid, competitive growth, cadmium dichloride (606.1μM), resistant relative to wt with a log2FoldChange >1 at the IC80 (concentration causing 80% inhibition) PMID:36791950
- THP1 (Thp1p): null, homozygous diploid, competitive growth, cadmium dichloride (606.1μM), resistant relative to wt with a log2FoldChange >1 at the IC80 (concentration causing 80% inhibition) PMID:36791950
- TIP41 (Tip41p): null, homozygous diploid, competitive growth, cadmium dichloride (606.1μM), resistant relative to wt with a log2FoldChange >1 at the IC80 (concentration causing 80% inhibition) PMID:36791950
- TKL1 (transketolase TKL1): null, homozygous diploid, competitive growth, cadmium dichloride (606.1μM), resistant relative to wt with a log2FoldChange >1 at the IC80 (concentration causing 80% inhibition) PMID:36791950
- TMA23 (Tma23p): null, homozygous diploid, competitive growth, cadmium dichloride (606.1μM), resistant relative to wt with a log2FoldChange >1 at the IC80 (concentration causing 80% inhibition) PMID:36791950
- TNA1 (Tna1p): null, homozygous diploid, competitive growth, cadmium dichloride (67.34μM), resistant relative to wt with a log2FoldChange >1 PMID:36791950
- TOM7 (Tom7p): null, homozygous diploid, competitive growth, cadmium dichloride (202.03μM), resistant relative to wt with a log2FoldChange >1 PMID:36791950
- TRS65 (Trs65p): null, homozygous diploid, competitive growth, cadmium dichloride (22.45μM), resistant relative to wt with a log2FoldChange >1 PMID:36791950
- TUF1 (translation elongation factor Tu): null, homozygous diploid, competitive growth, cadmium dichloride (606.1μM), resistant relative to wt with a log2FoldChange >1 at the IC80 (concentration causing 80% inhibition) PMID:36791950
- UBP1 (ubiquitin-specific protease UBP1): null, homozygous diploid, competitive growth, cadmium dichloride (202.03μM), resistant relative to wt with a log2FoldChange >1 PMID:36791950
- UBP15 (ubiquitin-specific protease UBP15): null, homozygous diploid, competitive growth, cadmium dichloride (606.1μM), resistant relative to wt with a log2FoldChange >1 at the IC80 (concentration causing 80% inhibition) PMID:36791950
- UPS1 (Ups1p): null, homozygous diploid, competitive growth, cadmium dichloride (67.34μM), resistant relative to wt with a log2FoldChange >1 PMID:36791950
- UTR1 (NADH/NAD(+) kinase): null, homozygous diploid, competitive growth, cadmium dichloride (606.1μM), resistant relative to wt with a log2FoldChange >1 at the IC80 (concentration causing 80% inhibition) PMID:36791950
- VTC5 (Vtc5p): null, homozygous diploid, competitive growth, cadmium dichloride (202.03μM), resistant relative to wt with a log2FoldChange >1 PMID:36791950
- YAF9 (YEATS domain-containing protein YAF9): null, homozygous diploid, competitive growth, cadmium dichloride (202.03μM), resistant relative to wt with a log2FoldChange >1 PMID:36791950
- YAP1 (DNA-binding transcription factor YAP1): overexpression, classical genetics PMID:8226890
- YBR224W: null, homozygous diploid, competitive growth, cadmium dichloride (67.34μM), resistant relative to wt with a log2FoldChange >1 PMID:36791950
- YBR225W (uncharacterized protein): null, homozygous diploid, competitive growth, cadmium dichloride (606.1μM), resistant relative to wt with a log2FoldChange >1 at the IC80 (concentration causing 80% inhibition) PMID:36791950
- YCL021W-A (uncharacterized protein): null, homozygous diploid, competitive growth, cadmium dichloride (606.1μM), resistant relative to wt with a log2FoldChange >1 at the IC80 (concentration causing 80% inhibition) PMID:36791950
- YDR290W: null, homozygous diploid, competitive growth, cadmium dichloride (606.1μM), resistant relative to wt with a log2FoldChange >1 at the IC80 (concentration causing 80% inhibition) PMID:36791950
- YDR417C: null, homozygous diploid, competitive growth, cadmium dichloride (606.1μM), resistant relative to wt with a log2FoldChange >1 at the IC80 (concentration causing 80% inhibition) PMID:36791950
- YDR433W: null, homozygous diploid, competitive growth, cadmium dichloride (606.1μM), resistant relative to wt with a log2FoldChange >1 at the IC80 (concentration causing 80% inhibition) PMID:36791950
- YDR509W: null, homozygous diploid, competitive growth, cadmium dichloride (67.34μM), resistant relative to wt with a log2FoldChange >1 PMID:36791950
- YDR524C-B (uncharacterized protein): null, homozygous diploid, competitive growth, cadmium dichloride (202.03μM), resistant relative to wt with a log2FoldChange >1 PMID:36791950
- YIM1 (Yim1p): null, homozygous diploid, competitive growth, cadmium dichloride (202.03μM), resistant relative to wt with a log2FoldChange >1 PMID:36791950
- YJR087W: null, homozygous diploid, competitive growth, cadmium dichloride (606.1μM), resistant relative to wt with a log2FoldChange >1 at the IC80 (concentration causing 80% inhibition) PMID:36791950
- YKL096C-B (uncharacterized protein): null, homozygous diploid, competitive growth, cadmium dichloride (606.1μM), resistant relative to wt with a log2FoldChange >1 at the IC80 (concentration causing 80% inhibition) PMID:36791950
- YKR047W: null, homozygous diploid, competitive growth, cadmium dichloride (7.48μM), resistant relative to wt with a log2FoldChange >1 PMID:36791950
- YKR073C (uncharacterized protein): null, homozygous diploid, competitive growth, cadmium dichloride (606.1μM), resistant relative to wt with a log2FoldChange >1 at the IC80 (concentration causing 80% inhibition) PMID:36791950
- YLR402W: null, homozygous diploid, competitive growth, cadmium dichloride (606.1μM), resistant relative to wt with a log2FoldChange >1 at the IC80 (concentration causing 80% inhibition) PMID:36791950
- YMR001C-A (uncharacterized protein): null, homozygous diploid, competitive growth, cadmium dichloride (606.1μM), resistant relative to wt with a log2FoldChange >1 at the IC80 (concentration causing 80% inhibition) PMID:36791950
- YNL198C: null, homozygous diploid, competitive growth, cadmium dichloride (606.1μM), resistant relative to wt with a log2FoldChange >1 at the IC80 (concentration causing 80% inhibition) PMID:36791950
- YNL228W: null, homozygous diploid, competitive growth, cadmium dichloride (606.1μM), resistant relative to wt with a log2FoldChange >1 at the IC80 (concentration causing 80% inhibition) PMID:36791950
- YPK1 (serine/threonine protein kinase YPK1): null, homozygous diploid, competitive growth, cadmium dichloride (606.1μM), resistant relative to wt with a log2FoldChange >1 at the IC80 (concentration causing 80% inhibition) PMID:36791950
- YPL102C: null, homozygous diploid, competitive growth, cadmium dichloride (606.1μM), resistant relative to wt with a log2FoldChange >1 at the IC80 (concentration causing 80% inhibition) PMID:36791950
- YPS7 (putative aspartic endopeptidase): null, homozygous diploid, competitive growth, cadmium dichloride (606.1μM), resistant relative to wt with a log2FoldChange >1 at the IC80 (concentration causing 80% inhibition) PMID:36791950

Parent terms: is a resistance to chemicals: increased
